Organism: Homo sapiens
Source: Harmonizome dataset Reactome Pathways
Set type: pathway
Association: protein-pathway associations from curated pathways
Measurement: association by literature curation

Genes (13):
FGF1 FGF16 FGF17 FGF18 FGF2 FGF20 FGF23 FGF4 FGF5 FGF6 FGF8 FGF9 FGFR2

Gene set: FGFR2c ligand binding and activation
Link: http://www.reactome.org/PathwayBrowser/#/R-HSA-190375
